GO term: positive regulation of lipid metabolic process
Species: Sus scrofa
Database: Gene Ontology annotations
Description: Any process that activates or increases the frequency, rate or extent of the chemical reactions and pathways involving lipids.
Identifier: GO:0045834
Synonyms: positive regulation of lipid metabolism; up regulation of lipid metabolic process; up-regulation of lipid metabolic process; upregulation of lipid metabolic process
Parent terms: is a positive regulation of metabolic process; is a regulation of lipid metabolic process
Regulates: positively regulates lipid metabolic process
Child terms with annotated genes: positive regulation of fatty acid metabolic process (25); positive regulation of steroid metabolic process (16); positive regulation of lipid biosynthetic process (58); positive regulation of lipid catabolic process (15); positive regulation of triglyceride metabolic process (12); positive regulation of phospholipid metabolic process (11)
Aspect: biological process
Evidence codes: IEA electronic annotation

Genes annotated directly (1):
- DISP3 (dispatched RND transporter family member 3): involved in, IEA

Further genes annotated to more specific terms (74):
APOE, KLHL25, CGA, APOH, ABHD5, PTGS2, ABHD6, SCARB1, HTR2C, PPARA, CNEP1R1, HTR2B, INS, SLC45A3, ELOVL5, MLYCD, SPATA18, CES1, PLA2G3, PLCH2, NR1H3, SIRT2, PAQR3, ABCD1, APOA4,
PLAA, SREBF1, SCT, PPARG, IRS2, NR1H4, SPHK2, MC2R, APOA5, SIRT3, STARD4, SLC27A1, PITPNM2, NR1D1, LPGAT1, IFNG, SREBF2, ADRB3, PPARD, SAA2, HTR2A, PITPNM1, PNPLA2, CD74, ACSL3,
ABCG4, CTDNEP1, FGF1, SCAP, TWIST1, BMP6, MID1IP1, KAT2B, ENPP7, TNF, MLXIPL, KAT5, MTOR, PCK1, FSHB, CREB1, GPIHBP1, PLA2G6, DGKH, IRS1, ADIPOR1, SIRT4, ABCD2, ANGPTL3
